# Murray Valley encephalitis virus NS2B

Organism: Homo sapiens
Source: Enrichr library Virus-Host PPI P-HIPSTer 2020
Set type: human proteins that interact, or are predicted to interact, with a virus or viral protein
Resource: http://phipster.org/

Genes (9):
ARHGEF4, B2M, BRCA1, CSNK2A1, FN1, GRB2, SRC, STAT1, STAT3
